# lactoylglutathione lyase activity

Organism: Drosophila melanogaster
Source: Gene Ontology annotations
Aspect: molecular function
Evidence codes: IDA direct assay; IEA electronic annotation; ISS sequence or structural similarity

Catalysis of the reaction: (R)-S-lactoylglutathione = glutathione + methylglyoxal.

Genes annotated directly (1):
- Glo1 (Glyoxalase 1): enables, IDA PMID:29551588; IEA; ISS

Identifier: GO:0004462
Parent terms: is a carbon-sulfur lyase activity
